Organism: Caenorhabditis elegans
Source: singleCellBase
Tissue: Embryos

Markers, PMID 31488706 (4):
faah-1, irg-7, pbo-4, psa-3

Markers, PMID 31488706 (4):
- irg-7 (Protein irg-7)
- cpr-1 (Gut-specific cysteine proteinase)
- ceh-37 (Homeobox domain-containing protein;Homeobox protein ceh-37)
- pal-1 (Homeobox protein pal-1)

Cell type: Intestinal cells, Embryos
Subtypes: Intestine_far_posteriors; Intestine_middle_and_posterior
Papers: C. elegansA lineage-resolved molecular atlas of embryogenesis at single-cell resolution
